Organism: Homo sapiens
Source: Harmonizome dataset GO Molecular Function Annotations 2025
Set type: molecular function
Association: gene-molecular function associations from curated gene annotations
Measurement: association by literature curation

Genes (15):
HS6ST1, HS3ST5, HS3ST4, HS6ST2, HS3ST6, NDST3, NDST4, HS3ST2, HS6ST3, NDST2, HS2ST1, NDST1, HS3ST3B1, HS3ST3A1, HS3ST1

Set: heparan sulfate sulfotransferase activity
Catalysis of the reaction: 3'-phosphoadenosine 5'-phosphosulfate + heparan sulfate = adenosine 3',5'-bisphosphate + sulfated heparan sulfate. (Gene Ontology, GO_0034483)
Link: http://amigo.geneontology.org/amigo/term/GO:0034483
